SETD7 (Homo sapiens): relations recorded in MSigDB transcription factor motif sets

SETD7 has its expression controlled by FOXA1; HLF; MAZ; NF1; SP1; STAT5A; STAT6; TCF3.